# L-arginine biosynthetic process

Organism: Pseudomonas aeruginosa PAO1
Source: Gene Ontology annotations
Aspect: biological process
Evidence codes: IBA biological aspect of ancestor; IDA direct assay; IEA electronic annotation; IMP mutant phenotype

The chemical reactions and pathways resulting in the formation of arginine, 2-amino-5-(carbamimidamido)pentanoic acid.

Genes annotated directly (8):
- PA0530 (class III pyridoxal phosphate-dependent aminotransferase): involved in, IBA
- arcB (ornithine carbamoyltransferase): involved in, IBA; IEA
- argF (ornithine carbamoyltransferase): involved in, IBA; IEA
- carB (carbamoyl phosphate synthase large subunit): involved in, IEA
- carA (carbamoyl phosphate synthase small subunit): involved in, IBA; IEA
- argJ (bifunctional ornithine acetyltransferase/N-acetylglutamate synthase): involved in, IEA
- argA (N-acetylglutamate synthase): involved in, IMP PMID:22447897; IEA; IBA
- aruC (acetylornithine aminotransferase): involved in, IDA PMID:16593724; IBA; IEA

Genes annotated directly: involved in, IEA; IBA (6):
- argB (acetylglutamate kinase)
- argH (argininosuccinate lyase)
- argC (N-acetyl-gamma-glutamyl-phosphate reductase)
- argG (argininosuccinate synthase)
- PA5390 (acetylornithine deacetylase)
- argE (acetylornithine deacetylase)

Identifier: GO:0006526
Synonyms: arginine anabolism; arginine biosynthesis; arginine formation; arginine synthesis
Parent terms: is a arginine metabolic process; is a glutamate family amino acid biosynthetic process
